# GOBP_NEGATIVE_REGULATION_OF_EXCITATORY_POSTSYNAPTIC_POTENTIAL

Organism: Mus musculus
Source: MSigDB 2026.2.Mm, GO biological process

negative regulation of excitatory postsynaptic potential

Members (19):
Sv2c, Elovl4, Nlgn3, Sv2a, Pten, Cbln1, Lrrk2, Plk2, Celf4, Grm5, Eif4a3l2, Tmem25, Eif4a3, Syne1, Eif4a3l1, Prkn, Mtmr2, S1pr2, Nlgn4l

Exact source: GO:0090394
